PMC3058926__F5a
Homo sapiens, Harmonizome dataset PFOCR Pathway Figure Associations 2023

Proof of Concept: A review on how network and systems biology approaches aid in the discovery of potent anticancer drug combinations (Pathway Figure Optical Character Recognition, )

Study: PMC3058926
Link: https://pfocr.wikipathways.org/figures/PMC3058926__F5a.html
Set type: pathway

Genes (23):
SAA1 PINK1 CITED2 POGLUT2 CLDN1 SERPINA3 LPIN1 ITPRID2 HNF4A RAP1GAP GPX2 S100A9 OSMR CYP4F3 DUSP3 IFNGR1 NBEA CETN3 COPB1 XRCC4 TXNIP CTNNB1 SCD
